Relations of Homo sapiens PAQR8 in MSigDB transcription factor motif sets, through Pathway Commons

PAQR8 has its expression controlled by FOXO4; SP1.